Organism: Mus musculus
Source: Mouse Genome Informatics, Mammalian Phenotype annotations of single-gene genotypes (part 1 of 5)

Genes whose perturbation gives this phenotype (2164):
- Mirc32: Mirc32<tm1Jtm>/Mirc32<tm1Jtm> PMID:24855947
- Kcnv2: Kcnv2<tm1.1(KOMP)Wtsi>/Kcnv2<tm1.1(KOMP)Wtsi>
- Il4: Il4<tm1Gru>/Il4<tm1Gru> PMID:10069422; Il4<tm1(CD2)Mmrs>/Il4<tm1Lky> PMID:16226507
- Trdc: Trdc<tm1Mal>/Trdc<tm1Mal> PMID:16878135
- Matk: Matk<tm1Hua>/Matk<tm1Hua> PMID:9315289; Matk<tm1Suda>/Matk<tm1Suda> PMID:8694808
- Mib2: Mib2<tm1Kong>/Mib2<tm1Kong> PMID:18043734
- Mypn: Mypn<tm1.1Epu>/Mypn<tm1.1Epu> PMID:25541130
- Pax6 (paired box 6): Pax6<tm1Ued>/Pax6<tm1Ued> PMID:19500363
- Pmm1: Pmm1<tm1Gmat>/Pmm1<tm1Gmat> PMID:16847318
- Uty: X/Uty<Gt(XS0378)Wtsi> PMID:23028370
- Pklr: Pklr<M1Neu>/Pklr<M1Neu> PMID:10886019
- Sall1: Sall1<tm4.1Ryn>/Sall1<tm4.1Ryn> PMID:19350679
- St3gal1: St3gal1<tm2Jxm>/St3gal1<tm2Jxm> PMID:10755614
- Tmem192: Tmem192<tm2d(EUCOMM)Hmgu>/Tmem192<tm2d(EUCOMM)Hmgu> PMID:28504966
- Egf: Egf<tm1Dle>/Egf<tm1Dle> PMID:10331984
- Tbx5: Tbx5<tm1.2Jse>/Tbx5<tm1.2Jse> PMID:16870172
- Ptrh2: Ptrh2<tm1Eruo>/Ptrh2<tm1Eruo> PMID:18218778
- Birc5: Birc5<tm1Mak>/Birc5<tm1Mak> PMID:14757745
- Foxp3: Foxp3<tm1Ayr>/Foxp3<tm1Ayr> PMID:12612578; Foxp3<tm2Ayr>/Foxp3<tm2Ayr> PMID:15780990; Foxp3<tm2Ayr>/Y PMID:15780990; 5 more
- Lrp8: Lrp8<tm2.1Her>/Lrp8<tm2.1Her> PMID:16102539
- Exosc10: Exosc10<tm1.1Vlcg>/Exosc10<tm1.1Vlcg> PMID:23918385
- Cdc25c: Cdc25c<tm1Hpw>/Cdc25c<tm1Hpw> PMID:11359894
- Ulk2: Ulk2<tm1.1Thsn>/Ulk2<tm1.1Thsn> PMID:21690395; Ulk2<tm1Thsn>/Ulk2<tm1Thsn>
- Vps52: Vps52<tm1.1Kab>/Vps52<tm1.1Kab> PMID:23142660
- 2900092C05Rik: 2900092C05Rik<em1Osb>/2900092C05Rik<em1Osb> PMID:27357688
- Fgfr3: Fgfr3<tm2Cxd>/Fgfr3<tm2Cxd> PMID:9887329; Fgfr3<tm1Aomw>/Fgfr3<+> PMID:19086028
- Tbc1d1: Tbc1d1<tm1.1Schen>/Tbc1d1<tm1.1Schen> PMID:22318952
- Isx: Isx<tm1Shiv>/Isx<tm1Shiv> PMID:16971476
- Nr0b2: Nr0b2<tm1Auw>/Nr0b2<tm1Auw> PMID:17289919
- Sord: Sord<C57BL/Lia>/Sord<C57BL/Lia> PMID:9403062
- Pou3f1: Pou3f1<tm1(Pou3f3)1Weg>/Pou3f1<tm1(Pou3f3)1Weg> PMID:15713637
- Klf3: Klf3<tm1(cre/ERT2)Pzg>/Klf3<+>
- E2f7: E2f7<tm1.1Gle>/E2f7<tm1.1Gle> PMID:18194653
- Fat2: Fat2<tm1Anjm>/Fat2<tm1Anjm> PMID:19966810
- Cnih2: Cnih2<tm1.1Ran>/Cnih2<tm1.1Ran> PMID:23522044
- Cd79b: Cd79b<tm168Mnz>/Cd79b<tm168Mnz>
- Flrt1: Flrt1<tm1Lex>/Flrt1<tm1Lex>
- Gjc2: Gjc2<tm1Paul>/Gjc2<tm1Paul> PMID:12843301
- Slc32a1 (solute carrier family 32 (GABA vesicular transporter), member 1): Slc32a1<tm2(cre)Lowl>/Slc32a1<+> PMID:21745644
- Myf5: Myf5<tm2(Myog)Jae>/Myf5<tm2(Myog)Jae> PMID:8587605; Myf5<tm1(cre)Mrc>/Myf5<tm1(cre)Mrc> PMID:17418413; Myf5<tm1(cre/Esr1*)Trdo>/Myf5<+> PMID:23639729
- Naip1: Naip1<tm1Dgen>/Naip1<tm1Dgen>
- Trip11: Trip11<tm1.1Psmi>/Trip11<tm1.1Psmi> PMID:29180569
- Rel: Rel<tm1Ukl>/Rel<tm1Ukl>
- Pdcd2 (programmed cell death 2): Pdcd2<tm1c(EUCOMM)Wtsi>/Pdcd2<tm1c(EUCOMM)Wtsi> PMID:25150276
- Wnt7a: Wnt7a<tm1Tesp>/Wnt7a<+> PMID:21508348
- Ca14: Car14<tm1Sly>/Car14<tm1Sly> PMID:16260723
- Gabrp (gamma-aminobutyric acid type A receptor subunit pi): Gabrp<tm1Dgen>/Gabrp<tm1Dgen>
- Frat2: Frat2<tm1Brn>/Frat2<tm1Brn> PMID:15681612
- Pik3r4: Pik3r4<tm1.1Mpnd>/Pik3r4<tm1.1Mpnd> PMID:23630012
- Akr1c19: Akr1c19<em1(IMPC)J>/Akr1c19<em1(IMPC)J> PMID:34843575
- Axl: Axl<tm1Dgen>/Axl<tm1Dgen>
- Msc: Msc<tm1Eno>/Msc<tm1Eno> PMID:12493912
- Mir96: Mir96<tm2.1Wtsi>/Mir96<tm2.1Wtsi>
- Magi2: Magi2<tm1Key>/Magi2<+> PMID:25271328
- Hoxa7: Hoxa7<tm1Mrc>/Hoxa7<tm1Mrc> PMID:9784603
- Rhox9: Rhox9<tm1Dean>/Rhox9<tm1Dean> PMID:11689708
- Fhod1: Fhod1<tm1.1Ryut>/Fhod1<tm1.1Ryut> PMID:31008549
- Psap: Psap<tm1Mhor>/Psap<tm1Mhor> PMID:15743835
- Sdcbp: Sdcbp<tm1.1Zimmy>/Sdcbp<tm1.1Zimmy> PMID:33602969
- Hsd17b13: Hsd17b13<tm1Lex>/Hsd17b13<tm1Lex>
- Foxo4: Foxo4<tm1Kca>/Foxo4<tm1Kca> PMID:14978268; Foxo4<tm1Kca>/Y PMID:14978268
- Il21: Il21<tm1Nutt>/Il21<+> PMID:22466669
- Gls: Gls<tm2.1Sray>/Gls<tm2.1Sray>
- Ppp2r5c (protein phosphatase 2, regulatory subunit B', gamma): Ppp2r5c<Gt(XP0444)Wtsi>/Ppp2r5c<+> PMID:24425002
- Hmgcs2: Hmgcs2<tm1Yil>/Hmgcs2<+> PMID:31442404
- Robo2: Robo2<tm1Rilm>/Robo2<tm1Rilm> PMID:17357069
- Jam2: Jam2<tm1Okud>/Jam2<tm1Okud> PMID:16914739
- Dnpep (aspartyl aminopeptidase): Dnpep<em1Dlp>/Dnpep<em1Dlp> PMID:29122955
- Fzd10: Fzd10<tm1Dgen>/Fzd10<tm1Dgen>
- Alppl2: Alppl2<tm1Jlm>/Alppl2<tm1Jlm> PMID:9056646
- Lrrtm1: Lrrtm1<tm1Amcr>/Lrrtm1<tm1Amcr> PMID:19285470
- Dcp2: Dcp2<Gt(RRE061)Byg>/Dcp2<Gt(RRE061)Byg> PMID:21070968
- Upk1b: Upk1b<tm1Pzg>/Upk1b<+>
- Ctsg: Ctsg<tm1Ley>/Ctsg<tm1Ley> PMID:10590073; Ctsg<tm2(PML/RARA)Ley>/Ctsg<tm2(PML/RARA)Ley> PMID:12750176
- Usf1: Usf1<tm1Svl>/Usf1<tm1Svl> PMID:9685363
- 2510002D24Rik: 2510002D24Rik<tm1.1(KOMP)Vlcg>/2510002D24Rik<tm1.1(KOMP)Vlcg> PMID:29571919
- Cnr1: Cnr1<tm2.1Ltz>/Cnr1<tm2.1Ltz> PMID:23785142
- Ptprc: Ptprc<tm1Tyb>/Ptprc<tm1Tyb> PMID:10508267
- Gabrg2: Gabrg2<tm2Lusc>/Gabrg2<tm2Lusc> PMID:14572465
- Yes1 (YES proto-oncogene 1, Src family tyrosine kinase): Yes1<tm1Sor>/Yes1<tm1Sor> PMID:7958873; Yes1<tm2Sor>/Yes1<tm2Sor> PMID:7958873
- Xpo4: Xpo4<Gt(PT1-ATG)3EVal>/Xpo4<Gt(PT1-ATG)3EVal>
- Poglut2: Poglut2<tm2d(EUCOMM)Hmgu>/Poglut2<tm2d(EUCOMM)Hmgu> PMID:38844137
- Elac1 (elaC ribonuclease Z 1): Elac1<Tn(sb-Tyr)1799B.CA18Ove>/Elac1<Tn(sb-Tyr)1799B.CA18Ove> PMID:21937600
- Apbb1: Apbb1<tm1Her>/Apbb1<tm1Her> PMID:16407979
- Atn1: Atn1<tm1.1Asp>/Atn1<tm1.1Asp> PMID:17150957
- Svop: Svop<tm1.1Baj>/Svop<tm1.1Baj> PMID:23894296
- Chct1 (CHD1 helical C-terminal domain containing 1): Chct1<tm1b(EUCOMM)Wtsi>/Chct1<tm1b(EUCOMM)Wtsi> PMID:27357688
- Vtn: Vtn<tm1Dgi>/Vtn<tm1Dgi> PMID:8618914
- Apcs: Apcs<tm1Mpe>/Apcs<tm1Mpe> PMID:9256275
- Sbds: Sbds<tm1Jrom>/Sbds<+> PMID:16914746
- Trdmt1 (tRNA aspartic acid methyltransferase 1): Trdmt1<tm1Bes>/Trdmt1<tm1Bes> PMID:16424344
- Maml3: Maml3<tm1Mkit>/Maml3<tm1Mkit> PMID:22069191
- Pyy (peptide YY): Pyy<tm1Able>/Pyy<tm1Able> PMID:15870288; Pyy<tm1Batt>/Pyy<tm1Batt> PMID:16950139
- Mapk7: Mapk7<tm1Jdl>/Mapk7<tm1Jdl> PMID:15085193
- Col20a1: Col20a1<em1Osb>/Col20a1<em1Osb> PMID:27357688
- Clca4b: Clca4b<tm1Lex>/Clca4b<tm1Lex>
- Ldb2: Ldb2<tm1Lex>/Ldb2<tm1Lex>
- Tnfrsf1b: Tnfrsf1b<tm1.2Gkl>/Tnfrsf1b<tm1.2Gkl> PMID:29618659
- Bace1 (beta-site APP cleaving enzyme 1): Bace1<tm1Vas>/Bace1<tm1Vas> PMID:11224535; Bace1<tm1.1Slr>/Bace1<tm1.1Slr> PMID:11406613; Bace1<tm2Slr>/Bace1<tm2Slr> PMID:11406613; 1 more
- H1f3: H1f3<tm1Mkk>/H1f3<tm1Mkk> PMID:11159343; H1f3<tm1Ais>/H1f3<tm1Ais> PMID:11689686
- Aldh1a3: Aldh1a3<tm1Pcn>/Aldh1a3<tm1Pcn> PMID:14623956
- Ninj1: Ninj1<tm1a(KOMP)Wtsi>/Ninj1<+> PMID:23690620
- Emp1: Emp1<tm1Lex>/Emp1<tm1Lex>
- Pax1dt: Pax1dt<em1Rmh>/Pax1dt<em1Rmh> PMID:27986952
- Rif1: Rif1<tm3.1Sbcd>/Rif1<tm3.1Sbcd> PMID:22850673
- Sec24d: Sec24d<tm1c(EUCOMM)Hmgu>/Sec24d<tm1c(EUCOMM)Hmgu>
- Coch: Coch<tm1.1Stw>/Coch<tm1.1Stw> PMID:14657014
- Epn3: Epn3<tm1.1Pdc>/Epn3<tm1.1Pdc> PMID:21115825
- Trp63: Trp63<tm3Brd>/Trp63<tm3Brd> PMID:11857801; Trp63<tm1.1(cre)Ssig>/Trp63<+> PMID:23620512; Trp63<m1Mhda>/Trp63<+>
- Dsc1: Dsc1<tm1Pko>/Dsc1<tm1Pko> PMID:14673151
- Ywhag (tyrosine 3-monooxygenase/tryptophan 5-monooxygenase activation protein, gamma polypeptide): Ywhag<tm1Bros>/Ywhag<tm1Bros> PMID:15684385
- Pld1: Pld1<tm1.1Mafr>/Pld1<tm1.1Mafr> PMID:23109426
- Hottip: Hottip<tm1Vlcg>/Hottip<tm1Vlcg> PMID:24381249
- Efnb2: Efnb2<tm2.1Kln>/Efnb2<tm2.1Kln> PMID:11163240; Efnb2<tm1Sor>/Efnb2<tm1Sor> PMID:17223098
- Mcc: Mcc<Gt(D062B07)Wrst>/Mcc<Gt(D062B07)Wrst> PMID:22016184; Mcc<Gt(W197F04)Wrst>/Mcc<Gt(W197F04)Wrst> PMID:22016184
- Cyp1a: Cyp1a<tm1Arte>/Cyp1a<tm1Arte> PMID:31147315
- Noxa1: Noxa1<tm1Brg>/Noxa1<tm1Brg> PMID:20645308; Noxa1<tm1.2Brg>/Noxa1<tm1.2Brg> PMID:20645308
- Vcan: Vcan<tm1.1Hwat>/Vcan<tm1.1Hwat> PMID:20404343
- Adipor1: Adipor1<tm1Dgen>/Adipor1<tm1Dgen>
- Hoxb2: Hoxb2<tm2.1Fmr>/Hoxb2<tm2.1Fmr> PMID:23197710; Hoxb2<tm3.1Fmr>/Hoxb2<+> PMID:23408898; Hoxb2<tm3.1Fmr>/Hoxb2<tm3.1Fmr> PMID:23408898
- Prom1: Prom1<tm1(cre/ERT2)Gilb>/Prom1<tm1(cre/ERT2)Gilb> PMID:19092805; Prom1<tm1.1(DTA)Toko>/Prom1<tm1.1(DTA)Toko> PMID:19718438
- Ogdh: Ogdh<tm1e(KOMP)Wtsi>/Ogdh<+>
- Ppp1r16b: Ppp1r16b<tm1Ccb>/Ppp1r16b<tm1Ccb> PMID:17683113
- Tmprss11a (transmembrane protease, serine 11a): Tmprss11a<tm1Dgen>/Tmprss11a<tm1Dgen>
- Rarb: Rarb<tm1Ipc>/Rarb<tm1Ipc> PMID:7958449
- Etv1: Etv1<tm1.1(cre/ERT2)Zjh>/Etv1<+>; Etv1<tm1.1(cre/ERT2)Zjh>/Etv1<tm1.1(cre/ERT2)Zjh>
- Jdp2: Jdp2<tm1Kmm>/Jdp2<tm1Kmm>
- Neurl2: Neurl2<tm1Kong>/Neurl2<tm1Kong> PMID:18043734
- Gdf10: Gdf10<tm1Sjl>/Gdf10<tm1Sjl> PMID:10419686
- Tmem190: Tmem190<tm1Pmkf>/Tmem190<tm1Pmkf> PMID:21273369
- Ganab: Ganab<em#Xche>/Ganab<+> PMID:32550232
- Rgs12: Rgs12<tm1Syy>/Rgs12<tm1Syy> PMID:23349096
- Duoxa2: Duoxa2<tm1b(KOMP)Wtsi>/Duoxa2<tm1b(KOMP)Wtsi>
- Sumo2: Sumo2<tm1Weiy>/Sumo2<+> PMID:24891386
- Sox18: Sox18<tm1(GFP/cre/ERT2)Pzg>/Sox18<+>
- Kdm5c: Kdm5c<Gt(E008C01)Wrst>/Y
- Pcdha1: Pcdha1<tm1Mrc>/Pcdha1<tm1Mrc> PMID:17572674
- Sele: Sele<tm1Roml>/Sele<tm1Roml> PMID:7541306; Sele<tm2Hyn>/Sele<tm2Hyn> PMID:8598043
- Mir203: Mir203<tm1.1Yir>/Mir203<tm1.1Yir> PMID:26203562
- Gpr82: Gpr82<tm1Lex>/Gpr82<tm1Lex>
- Alb (albumin): Alb<tm1(cre/ERT2)Mtz>/Alb<+> PMID:15282742
- Pdgfrb: Pdgfrb<tm1Sor>/Pdgfrb<tm6Sor> PMID:11239463
- Sumo1: Sumo1<Gt(RRQ016)Byg>/Sumo1<+> PMID:19033381; Sumo1<Gt(RRQ016)Byg>/Sumo1<Gt(RRQ016)Byg> PMID:19033381; Sumo1<tm1Oaj>/Sumo1<tm1Oaj> PMID:18573887; 2 more
- Acan: Acan<tm1Afos>/Acan<tm1Afos> PMID:15798221; Acan<tm1(cre/ERT2)Crm>/Acan<tm1(cre/ERT2)Crm> PMID:19830818
- Vti1a: Vti1a<tm1Gfvm>/Vti1a<tm1Gfvm> PMID:21262811
- Psmg1: Psmg1<tm1.1Smta>/Psmg1<tm1.1Smta> PMID:20498273
- Mapk13 (mitogen-activated protein kinase 13): Mapk13<tm1Cnd>/Mapk13<tm1Cnd> PMID:15729360
- Kdr (kinase insert domain protein receptor): Kdr<tm1Jrt>/Kdr<+> PMID:7596435; Kdr<tm2.1Msh>/Kdr<tm2.1Msh> PMID:15644447; Kdr<tm1.1Vlcg>/Kdr<tm1.1Vlcg> PMID:23918385
- Sh3gl3: Sh3gl3<tm1.2Itl>/Sh3gl3<tm1.2Itl> PMID:22099461
- Hras: Hras<tm1Esn>/Hras<tm1Esn> PMID:11238881; Hras<tm1Xbr>/Hras<tm1Xbr> PMID:18483625; Hras<tm1Rak>/Hras<+>
- Adam17: Adam17<tm1Bbl>/Adam17<tm1Bbl> PMID:17709479; Adam17<tm1.2Bbl>/Adam17<tm1.2Bbl> PMID:17709479
- Pax1: Pax1<tm1(sb-pLHED)Jtak>/Pax1<tm1(sb-pLHED)Jtak> PMID:19633672; Pax1<tm1.1Tlu>/Pax1<tm1.1Tlu> PMID:23377878
- Dxz4: Dxz4<em1Rinn>/Dxz4<em1Rinn> PMID:31738164
- Adora1: Adora1<tm1Rgrn>/Adora1<tm1Rgrn> PMID:12843280
- Gbx1: Gbx1<tm1Stwt>/Gbx1<tm1Stwt> PMID:23418536
- Pkib: Pkib<tm1Idz>/Pkib<tm1Idz> PMID:11359903
- Gcsh (glycine cleavage system protein H (aminomethyl carrier)): Gcsh<em1(IMPC)H>/Gcsh<+> PMID:33569080
- Acvr1b: Acvr1b<tm2.1Vlcg>/Acvr1b<tm2.1Vlcg> PMID:23918385
- Cacna2d2 (calcium channel, voltage-dependent, alpha 2/delta subunit 2): Cacna2d2<m1Mhda>/Cacna2d2<m1Mhda>
- Cdan1: Cdan1<Gt(XG571)Byg>/Cdan1<+> PMID:21364188
- Clock: Clock<tm1Jt>/Clock<tm1Jt>
- Slc5a7: Slc5a7<tm1a(KOMP)Wtsi>/Slc5a7<tm1a(KOMP)Wtsi>
- Desi2: Desi2<tm1Mche>/Desi2<tm1Mche> PMID:21553223
- Tmprss4: Tmprss4<tm1.2Hum>/Tmprss4<tm1.2Hum> PMID:26309024
- B3galnt1: B3galnt1<tm1Dgen>/B3galnt1<tm1Dgen>
- F12: F12<tm1Pbfd>/F12<tm1Pbfd> PMID:15351846
- Per2: Per2<tm1Jt>/Per2<tm1Jt> PMID:14963227
- Ccr10: Ccr10<tm1Cge>/Ccr10<tm1Cge> PMID:11395000
- Magi1: Magi1<tm1Itl>/Magi1<tm1Itl> PMID:27707879
- Tgif2: Tgif2<tm1Dwot>/Tgif2<tm1Dwot> PMID:20040491
- Plpp3: Plpp3<tm3Stw>/Plpp3<tm3Stw> PMID:17610274
- Klf4: Klf4<tm1Khk>/Klf4<tm1Khk> PMID:12015290
- Pip4k2a: Pip4k2a<tm1.2Lca>/Pip4k2a<tm1.2Lca> PMID:24209622
- Mir449a: Mir449a<em1Xzhg>/Mir449a<em1Xzhg> PMID:29162901; Mir449a<em2Xzhg>/Mir449a<em2Xzhg> PMID:29162901
- Prss16: Prss16<tm1Cbo>/Prss16<tm1Cbo> PMID:15632078
- Ntrk1: Ntrk1<tm1Ddg>/Ntrk1<tm1Ddg> PMID:15820690
- Sin3a: Sin3a<tm1Rdp>/Sin3a<tm1Rdp> PMID:15998811
- Pcbp2: Pcbp2<tm1.1Salr>/Pcbp2<tm1.1Salr> PMID:26527618
- Rara: Rara<tm2Ipc>/Rara<tm2Ipc> PMID:8394014; Rara<tm1Rev>/Rara<tm1Rev> PMID:7679509
- Stab2: Stab2<tm1.1Cger>/Stab2<tm1.1Cger> PMID:21293057
- Pgr: Pgr<tm1Lyd>/Pgr<+> PMID:12403837; Pgr<tm1.1Mlia>/Pgr<tm1.1Mlia> PMID:16868919; Pgr<tm1.1(cre)Shah>/? PMID:23663785; 1 more
- Mir133a-2: Mir133a-2<tm1.1Eno>/Mir133a-2<tm1.1Eno> PMID:19015276
- Del(7Ube3a-Snrpn)1Alb: Del(7Ube3a-Snrpn)1Alb/+ PMID:10400982
- Mir133b: Mir133b<tm1.2Gfng>/Mir133b<tm1.2Gfng> PMID:22875923
- Gas2l2: Gas2l2<tm1a(KOMP)Wtsi>/Gas2l2<tm1a(KOMP)Wtsi>
- Fbxo4 (F-box protein 4): Fbxo4<tm1Kei>/Fbxo4<tm1Kei> PMID:22124152
- Ins2: Ins2<tm1Nagy>/Ins2<tm1Nagy> PMID:19684026
- Shisa3: Shisa3<tm1Sia>/Shisa3<tm1Sia> PMID:17481602
- Pidd1: Pidd1<tm1.1Anvi>/Pidd1<tm1.1Anvi> PMID:19364921
- Macrod2: Macrod2<tm1(KOMP)Vlcg>/Macrod2<tm1(KOMP)Vlcg> PMID:30619475
- Wdr77: Wdr77<tm2Zwan>/Wdr77<tm2Zwan> PMID:20519372
- Lbx1: Lbx1<tm1.1Khan>/Lbx1<tm1.1Khan> PMID:21956886
- Plekha1: Plekha1<tm1.1Arte>/Plekha1<tm1.1Arte> PMID:21204784
- Saxo5: Saxo5<tm3b(KOMP)Wtsi>/Saxo5<tm3b(KOMP)Wtsi> PMID:27357688
- Hmgxb4: Hmgxb4<tm1Zhji>/Hmgxb4<tm1Zhji> PMID:33563757
- Grk4: Grk4<tm1Rjl>/Grk4<+>
- Lancl2: Lancl2<em1Vdd>/Lancl2<em1Vdd> PMID:28106097
- Dnai1: Dnai1<em1Osb>/Dnai1<em1Osb> PMID:26501274
- Tlk1: Tlk1<Gt(E067A02)Wrst>/Tlk1<Gt(E067A02)Wrst> PMID:28708136
- Tmem9: Tmem9<tm1d(EUCOMM)Wtsi>/Tmem9<tm1d(EUCOMM)Wtsi> PMID:30374053
- Aspa (aspartoacylase): Aspa<tm1c(EUCOMM)Wtsi>/Aspa<tm1c(EUCOMM)Wtsi> PMID:21625469
- Atoh1: Atoh1<tm6.1Hzo>/Atoh1<tm6.1Hzo> PMID:19965762
- Adgra2: Adgra2<tm2.1Vlcg>/Adgra2<tm2.1Vlcg> PMID:23918385; Adgra2<tm1.1Vlcg>/Adgra2<tm2.1Vlcg> PMID:23918385
- Zfhx3: Zfhx3<tm1.1Jtd>/Zfhx3<tm1.1Jtd> PMID:22644989
- Mcm2: Mcm2<tm2Scpr>/Mcm2<tm2Scpr> PMID:17008428
- Wnk3: Wnk3<Gt(RRU456)Byg>/Y
- Nkx3-2 (NK3 homeobox 2): Nkx3-2<tm3.1(cre)Tlu>/Nkx3-2<tm3.1(cre)Tlu> PMID:21913311; Nkx3-2<tm4.1(cre)Tlu>/Nkx3-2<tm4.1(cre)Tlu> PMID:21913311
- Sirt4: Sirt4<tm1Fwa>/Sirt4<tm1Fwa> PMID:16959573
- Ptch1 (patched 1): Ptch1<tm1Bjw>/Ptch1<tm1Bjw> PMID:12872247; Ptch1<tm1Hahn>/Ptch1<tm1Hahn> PMID:17536012
- Kcp: Kcp<tm1Ysas>/Kcp<tm1Ysas> PMID:17035289
- Scn3a: Scn3a<tm1.2Jwo>/Scn3a<tm1.2Jwo> PMID:17052333
- Gucy1b1: Gucy1b1<tm1Zhen>/Gucy1b1<tm1Zhen> PMID:21803853
- Eprs1: Eprs1<tm2.1Xen>/Eprs1<tm2.1Xen> PMID:28178239
- Slc12a6: Slc12a6<tm1Garo>/Slc12a6<tm1Garo> PMID:22423107; Slc12a6<tm2.1Dlp>/Slc12a6<tm2.1Dlp> PMID:25116249
- Fundc1: Fundc1<tm1a(KOMP)Wtsi>/Fundc1<tm1a(KOMP)Wtsi> PMID:24652767; Fundc1<tm1a(KOMP)Wtsi>/Y PMID:24652767
- Spmap2: Spmap2<tm2Wen>/Spmap2<tm2Wen> PMID:12748127; Spmap2<tm2Wen>/Spmap2<+> PMID:12748127
- Pkia: Pkia<tm1Idz>/Pkia<tm1Idz> PMID:10779334
- Kcnk7: Kcnk7<tm1Dgen>/Kcnk7<tm1Dgen> PMID:18572259
- Pitpnm2: Pitpnm2<tm1Tili>/Pitpnm2<tm1Tili> PMID:11744244
- Pi4ka: Pi4ka<tm1.1Arte>/Pi4ka<tm1.1Arte>; Pi4ka<tm2.1Arte>/Pi4ka<tm2.1Arte>
- Lhx6: Lhx6<tm1(cre/ERT2)Zjh>/Lhx6<+>; Lhx6<tm1Vpa>/Lhx6<tm1Vpa> PMID:22710612
- Cdkn1c: Cdkn1c<tm2.1Kei>/Cdkn1c<+> PMID:21885021
- Mapk11: Mapk11<tm2Jsca>/Mapk11<tm2Jsca> PMID:16287858; Mapk11<tm1Okee>/Mapk11<tm1Okee> PMID:17855341
- H1f1: H1f1<tm1Drab>/H1f1<tm1Drab> PMID:10666340
- Tnfrsf4: Tnfrsf4<tm1Mfb>/Tnfrsf4<tm1Mfb> PMID:10626892
- Cnot6: Cnot6<tm1.2Tya>/Cnot6<tm1.2Tya> PMID:31924127
- Comp: Comp<tm1Aol>/Comp<tm1Aol> PMID:12024046
- Gcm1: Gcm1<tm1Ral>/Gcm1<tm1Ral> PMID:12049764
- Zic3: Zic3<tm2.1Jwb>/Y PMID:23184148; Zic3<tm2.1Jwb>/Zic3<tm2.1Jwb> PMID:23184148
- Inhba: Inhba<tm3Zuk>/Inhba<tm3Zuk> PMID:17609433
- Pkd2: Pkd2<tm1.1Tjwt>/Pkd2<tm1.1Tjwt> PMID:20862291
- Kctd7: Kctd7<em2(IMPC)Bay>/Kctd7<em2(IMPC)Bay>
- Tnik: Tnik<m1Anu>/Tnik<m1Anu>
- Met: Met<tm1Sst>/Met<tm1Sst> PMID:15070743; Met<tm3Kln>/Met<tm3Kln> PMID:11430831; Met<tm3Cpo>/Met<tm3Cpo> PMID:8898205
- St6gal1: St6gal1<tm2Jxm>/St6gal1<tm2Jxm> PMID:9539767
- Lats1: Lats1<tm1.1Jfm>/Lats1<tm1.1Jfm>
- Urod: Urod<tm1Kush>/Urod<+> PMID:11134514
- Epha2: Epha2<Gt(U3Betageo)J3A3Rul>/Epha2<Gt(U3Betageo)J3A3Rul> PMID:8649815
- Ncr1: Ncr1<tm1.1(icre)Viv>/Ncr1<+> PMID:22021440
- Flvcr1: Flvcr1<tm1.1Jlab>/Flvcr1<+> PMID:18258918
- Chic1: Chic1<Gt(XQ0221)Wtsi>/Y
- Akap8: Akap8<Gt(XG068)Byg>/Akap8<Gt(XG068)Byg> PMID:16751186
- Il15ra: Il15ra<tm1Nsl>/Il15ra<tm1Nsl> PMID:11777964
- Pi4k2a: Pi4k2a<Gt(AK0094)Wtsi>/Pi4k2a<+> PMID:19581584
- Igsf5: Igsf5<tm1Ohbo>/Igsf5<tm1Ohbo> PMID:16982697
- Mapkapk2: Mapkapk2<tm1Dgen>/Mapkapk2<tm1Dgen>; Mapkapk2<tm1.1Yaff>/Mapkapk2<tm1.1Yaff> PMID:24239348
- Irx2 (Iroquois homeobox 2): Irx2<tm1Hui>/Irx2<tm1Hui> PMID:14585979
- Gnai2: Gnai2<tm2.1Rneu>/Gnai2<tm2.1Rneu> PMID:24899231
- Htt: Htt<tm4Szi>/Htt<tm4Szi> PMID:11160912; Htt<tm4Szi>/Htt<tm5Szi> PMID:11160912; Htt<tm3Mem>/Htt<tm3Mem> PMID:9398841; 2 more
- Jag1: Jag1<Gt(betageo)1Byg>/Jag1<+> PMID:19217325
- Il7r: Il7r<tm1.1(icre)Hrr>/Il7r<+> PMID:20303297
- Pou5f1: Pou5f1<tm2Jae>/Pou5f1<tm2Jae> PMID:18159219; Pou5f1<tm1Jae>/Pou5f1<tm1Jae> PMID:17554336; Pou5f1<tm1.1(cre/Esr1*)Yseg>/Pou5f1<+> PMID:22948941
- Adra2a: Adra2a<tm1Qiwa>/Adra2a<tm1Qiwa> PMID:19276088
- Inpp5j: Inpp5j<tm1.1Cmit>/Inpp5j<tm1.1Cmit> PMID:26267533; Inpp5j<tm1Cmit>/Inpp5j<tm1Cmit> PMID:26267533
- Dppa5a: Dppa5a<tm1Yam>/Dppa5a<tm1Yam> PMID:16504174
- Ciao3: Ciao3<tm1.1Fsl>/Ciao3<tm1.1Fsl> PMID:21367862
- Blk: Blk<tm1Tara>/Blk<tm1Tara> PMID:10648608
- Kcnk9: Kcnk9<tm1Wwis>/Kcnk9<tm1Wwis> PMID:17728447; Kcnk9<tm1.2Daba>/Kcnk9<tm1.2Daba>
- Nkx2-1: Nkx2-1<tm2.1(flpo)Zjh>/Nkx2-1<tm2.1(flpo)Zjh>
- S100b: S100b<tm1Ito>/S100b<tm1Ito> PMID:11872254; S100b<tm1a(EUCOMM)Wtsi>/S100b<tm1a(EUCOMM)Wtsi> PMID:24652767
- Furin: Furin<tm1Jwmc>/Furin<tm1Jwmc> PMID:15471862
- Fas: Fas<tm1.1(ALPP)Chnd>/Fas<tm1.1(ALPP)Chnd>
- Oprm1: Oprm1<tm2Loh>/Oprm1<tm2Loh> PMID:12525693
- Drd2: Drd2<m1Anu>/Drd2<m1Anu>
- Morf4l2: Morf4l2<tm1.1Kto>/Morf4l2<tm1.1Kto> PMID:15923606; Morf4l2<tm1.1Kto>/Y PMID:15923606
- Git2: Git2<Gt(XG510)Byg>/Git2<+> PMID:17565117
- Dlx5: Dlx5<tm1Levi>/Dlx5<+> PMID:10433909; Dlx5<tm1(cre/ERT2)Zjh>/Dlx5<+>
- Rab3ip: Rab3ip<Gt(pPAT)1Sia>/Rab3ip<Gt(pPAT)1Sia> PMID:7655516
- Rnase9: Rnase9<tm1.1Xen>/Rnase9<+> PMID:24719258
- Prss8: Prss8<tm1.2Hum>/Prss8<tm1.2Hum> PMID:11857812
- Hic1: Hic1<tm1.1Kori>/Hic1<tm1.1Kori> PMID:21309068
- Foxn1: Foxn1<tm1Nrm>/Foxn1<+> PMID:14528302; Foxn1<tm1.1Dmsu>/Foxn1<tm1.1Dmsu> PMID:19955175
- Pcdh15: Pcdh15<av>/Pcdh15<av> PMID:5093631
- Rbpjl (recombination signal binding protein for immunoglobulin kappa J region-like): Rbpjl<tm1Hon>/Rbpjl<tm1Hon> PMID:10502683
- Txnl1: Txnl1<Gt(XH718)Byg>/Txnl1<Gt(XH718)Byg> PMID:19349280
- Eppk1: Eppk1<tm1Gwi>/Eppk1<tm1Gwi> PMID:16382147
- Lrig1: Lrig1<tm1.1(cre/ERT2)Rjc>/Lrig1<tm1.1(cre/ERT2)Rjc> PMID:22464327
- Map2k5: Map2k5<tm1Ctr>/Map2k5<+> PMID:15601854
- Rspo3: Rspo3<tm1.1Jcob>/Rspo3<tm1.1Jcob> PMID:22610508
- Cul4b: Cul4b<tm1Yxg>/Y PMID:22606329; Cul4b<tm1Yxg>/Cul4b<tm1Yxg> PMID:22606329; Cul4b<tm1.1Pz>/Y PMID:22453236; 1 more
- Cacna1e: Cacna1e<tm1Rjml>/Cacna1e<tm1Rjml> PMID:11102459; Cacna1e<tm1Tsch>/Cacna1e<tm1Tsch> PMID:11923483
- Ascl1: Ascl1<tm1.1(cre/ERT2)Jejo>/Ascl1<+> PMID:21483754
- Map2k7: Map2k7<tm1.1Twad>/Map2k7<tm1.1Twad> PMID:21317887
- Vezt: Vezt<tm1Smc>/Vezt<tm1Smc> PMID:17452094; Vezt<tm1.1Smc>/Vezt<+> PMID:17452094
- Serpinb5: Serpinb5<tm1.1Pib>/Serpinb5<tm1.1Pib> PMID:24445777
- Chrna2: Chrna2<tm1Dgen>/Chrna2<tm1Dgen>
- Smyd3: Smyd3<tm2a(KOMP)Wtsi>/Smyd3<tm2a(KOMP)Wtsi> PMID:24652767
- Kif13a: Kif13a<Gt(AF0553)Wtsi>/Kif13a<Gt(AF0553)Wtsi> PMID:31487503
- Sst: Sst<tm1(cre/ERT2)Zjh>/Sst<+>; Sst<tm2.1(cre)Zjh>/Sst<tm2.1(cre)Zjh>; Sst<tm3.1(flpo)Zjh>/Sst<tm3.1(flpo)Zjh>
- Rpl22: Rpl22<tm1.2Psam>/Rpl22<tm1.2Psam> PMID:19666516
- Notch1: Notch1<tm1Agt>/Notch1<tm1Agt> PMID:10367900; Notch1<tm1.1(cre/ERT2)Sat>/Notch1<+> PMID:21991352
- Ivl: Ivl<tm1Dji>/Ivl<tm1Dji> PMID:11038184
- Hunk: Hunk<tm1Lach>/Hunk<tm1Lach> PMID:19717424
- Notch3: Notch3<tm1Grid>/Notch3<tm1Grid> PMID:14595837; Notch3<tm1Ul>/Notch3<tm1Ul> PMID:15645445; Notch3<tm1Ul>/Notch3<+> PMID:15645445; 1 more
- Pml: Pml<tm1(PML/RARA)Ley>/Pml<+> PMID:21364283
- Clec16a: Clec16a<tm1.1Hhak>/Clec16a<tm1.1Hhak> PMID:24949970
- Mgat3: Mgat3<tm1Jxm>/Mgat3<tm1Jxm> PMID:9061364
- Gprc5a: Gprc5a<tm1Jsx>/Gprc5a<tm1Jsx> PMID:15677768
- Vangl1: Vangl1<tm1.1Nat>/Vangl1<tm1.1Nat>
- Actc1: Actc1<tm1.1Buck>/Actc1<+> PMID:12835402
- Ppp1r13b: Ppp1r13b<Gt(22A6)Cmhd>/Ppp1r13b<Gt(22A6)Cmhd> PMID:15090446
- Zfp746: Zfp746<tm1.1Tmd>/Zfp746<tm1.1Tmd> PMID:31237944
- Zfpm2: Zfpm2<tm2Sho>/Zfpm2<tm2Sho> PMID:17310981; Zfpm2<tm1.1Wtp>/Zfpm2<tm1.1Wtp>; Zfpm2<tm1.1Esv>/Zfpm2<+> PMID:25196150
- Dnai3: Dnai3<em1Osb>/Dnai3<em1Osb> PMID:26501274
- F7 (coagulation factor VII): F7<tm1Pec>/F7<+> PMID:9384381
- Eif4g3: Eif4g3<em1Bjbl>/Eif4g3<em1Bjbl> PMID:31999954
- Aph1a: Aph1a<tm1Bdes>/Aph1a<tm1Bdes> PMID:15665098
- Myb: Myb<tm1Cgn>/Myb<tm1.1Cgn> PMID:15195090; Myb<tm1.1Jof>/Myb<tm1.1Jof> PMID:12941699
- Vhl (von Hippel-Lindau tumor suppressor): Vhl<tm1Jae>/Vhl<tm1Jae> PMID:11171994
- Cap2: Cap2<tm1c(EUCOMM)Wtsi>/Cap2<tm1c(EUCOMM)Wtsi> PMID:26616005
- Mob1b: Mob1b<Gt(CC0690)Wtsi>/Mob1b<Gt(CC0690)Wtsi> PMID:23143302
- Adam21: Adam21<tm1Dgen>/Adam21<tm1Dgen>; Adam21<em1Liwe>/Adam21<em1Liwe> PMID:34631320
- Lair1 (leukocyte-associated Ig-like receptor 1): Lair1<tm1Jco>/Lair1<tm1Jco> PMID:22156345
- Smurf1: Smurf1<tm1Wran>/Smurf1<tm1Wran> PMID:19379695
- Scyl2: Scyl2<tm1.1Spel>/Scyl2<tm1.1Spel> PMID:26203146
- Wnt4 (WNT family member 4): Wnt4<tm1.1Svo>/Wnt4<tm1.1Svo> PMID:19830824
- Hes3: Hes3<tm1Kag>/Hes3<tm1Kag> PMID:11500373
- Pitx2 (paired-like homeodomain transcription factor 2): Pitx2<tm3Jfm>/Pitx2<+> PMID:12397115
- Kif23: Kif23<tm1.1Igo>/Kif23<tm1.1Igo> PMID:32818800; Kif23<tm1.1Igo>/Kif23<+> PMID:32818800
- Ccn6: Ccn6<tm2Mawa>/Ccn6<tm2Mawa> PMID:15601861; Ccn6<tm1(cre)Mawa>/Ccn6<tm1(cre)Mawa>; Ccn6<tm2Mawa>/Ccn6<tm2Mawa> PMID:24040393
- Etl4: Etl4<Gt(pU8)80211Imeg>/Etl4<+> PMID:16204209; Etl4<Gt(6LSN)6029Gos>/Etl4<Gt(6LSN)6029Gos> PMID:9706697
- Hmx3: Hmx3<tm1Ebo>/Hmx3<+> PMID:9389661
- Ogt: Ogt<Gt(BGA526)Byg>/Y
- Xpo7: Xpo7<tm1.1Dglh>/Xpo7<tm1.1Dglh> PMID:35973480
- Nkx2-5: Nkx2-5<tm1.1Pash>/Nkx2-5<tm1.1Pash>; Nkx2-5<tm1.1Wtp>/Nkx2-5<tm1.1Wtp>
- Lmx1b: Lmx1b<tm2(cre/ERT2)Rjo>/Lmx1b<tm2(cre/ERT2)Rjo> PMID:19298015; Lmx1b<tm1Bbs>/? PMID:15007643
- Rasgrf1: Rasgrf1<tm4.1Pds>/Rasgrf1<+> PMID:17030618
- Myh10: Myh10<tm8Rsad>/Myh10<tm8Rsad> PMID:17519229
- Ltf: Ltf<tm1.1Smoc>/Ltf<tm1.1Smoc> PMID:25057912
- Add3: Add3<tm1.2Llp>/Add3<tm1.2Llp> PMID:19425068
- Med14: Med14<Gt(A055C04)Wrst>/Y
- Ntrk3: Ntrk3<tm1Ddg>/Ntrk3<tm1Ddg> PMID:15820690
- Efna3: Efna3<tm1Rax>/Efna3<tm1Rax> PMID:12914696
- Prkar1a: Prkar1a<tm1Lsk>/Prkar1a<tm1Lsk> PMID:15930266
- Spast: Spast<tm1Jme>/Spast<tm1Jme> PMID:17101632
- Bmi1: Bmi1<tm1Ilw>/Bmi1<+> PMID:17395774; Bmi1<tm2Ilw>/Bmi1<+> PMID:17395774; Bmi1<tm1.1Lees>/Bmi1<tm1.1Lees> PMID:23955081
- Dcn: Dcn<tm1.2Geno>/Dcn<tm1.2Geno> PMID:26029887
- Hmcn1: Hmcn1<em1Jhm>/Hmcn1<em1Jhm> PMID:32035013; Hmcn1<em3Jhm>/Hmcn1<em3Jhm> PMID:32035013
- Cdh5: Cdh5<tm2(Cdh5)Dvst>/Cdh5<tm2(Cdh5)Dvst> PMID:21857650
- Pcdha: Pcdha<tm1.1Mrc>/Pcdha<tm1.1Mrc> PMID:17572674; Pcdha<tm2Mrc>/Pcdha<tm2Mrc> PMID:17572674
- Ankrd16: Ankrd16<tm1.1Slac>/Ankrd16<tm1.1Slac> PMID:29769718
- Gata2: Gata2<tm1Jeng>/Gata2<tm1Jeng> PMID:16461905
- Mirc15: Mirc15<tm1.2Flv>/Mirc15<tm1.2Flv> PMID:23623381
- Sox9: Sox9<tm1Haak>/Sox9<tm1Haak> PMID:19384968; Sox9<tm1(cre/ERT2)Haak>/Sox9<tm1(cre/ERT2)Haak> PMID:20806356; Sox9<tm1(cre/ERT2)Haak>/Sox9<+> PMID:20806356; 1 more
- Tep1: Tep1<tm1Leah>/Tep1<tm1Leah> PMID:11027287
- Adamts13 (ADAM metallopeptidase with thrombospondin type 1 motif 13): Adamts13<tm1Dgi>/Adamts13<tm1Dgi> PMID:16200209; Adamts13<tm2Dgi>/Adamts13<tm2Dgi> PMID:16200209
- Spint3: Spint3<em1Zuk>/Spint3<em1Zuk> PMID:32814578
- Aire: Aire<tm3(cre)Mmat>/? PMID:20404099
- Rbl2: Rbl2<tm1Tyj>/Rbl2<tm1Tyj> PMID:8682294; Rbl2<tm1Tyj>/Rbl2<+> PMID:8682294; Rbl2<tm1Mru>/Rbl2<tm1Mru> PMID:9806916
- Slc35f1: Slc35f1<tm1a(KOMP)Wtsi>/Slc35f1<tm1a(KOMP)Wtsi> PMID:24652767
- Ldha: Ldha<a-m5Neu>/Ldha<a-m5Neu> PMID:1520254; Ldha<a-m6Neu>/Ldha<a-m6Neu> PMID:1520254; Ldha<b>/Ldha<b>
- Fam246a: Fam246a<em1Amj>/Fam246a<em1Amj> PMID:32668405
- Gm29348: Gm29348<em3Smun>/Gm29348<em3Smun> PMID:33568816
- Pou4f2: Pou4f2<tm1.1Xmu>/Pou4f2<tm1.1Xmu> PMID:19459208; Pou4f2<tm1.1(cre)Tcba>/Pou4f2<tm1.1(cre)Tcba> PMID:24608965
- Trpm7: Trpm7<tm1.1Mkma>/Trpm7<tm1.1Mkma> PMID:25030553
- Dpagt1: Dpagt1<tm2Jxm>/Dpagt1<tm2Jxm> PMID:10536042
- Tmem100: Tmem100<tm1.1Yjl>/Tmem100<tm1.1Yjl> PMID:20848592; Tmem100<tm1Yjl>/Tmem100<tm1.1Yjl> PMID:20848592
- Xiap: Xiap<tm1Thsn>/Xiap<tm1Thsn> PMID:11313486
- Prkg1: Prkg1<tm2Naw>/Prkg1<tm2Naw> PMID:11786513
- Stx1a: Stx1a<tm1.1Sud>/Stx1a<tm1.1Sud>
- Rimbp2 (RIMS binding protein 2): Rimbp2<tm1Sud>/Rimbp2<tm1Sud>
- S1pr3: S1pr3<tm1.1Hrose>/S1pr3<tm1.1Hrose> PMID:26494861
- Il1r1: Il1r1<tm1.2Quan>/Il1r1<tm1.2Quan> PMID:25698726; Il1r1<tm1.1Rbl>/Il1r1<tm1.1Rbl>
- Smpd2 (sphingomyelin phosphodiesterase 2, neutral): Smpd2<tm1Wst>/Smpd2<tm1Wst> PMID:11997500
- Lysmd3: Lysmd3<Gt(E201G10)Wrst>/Lysmd3<Gt(E201G10)Wrst> PMID:29496999; Lysmd3<em1Hwv>/Lysmd3<em1Hwv> PMID:29496999
- Oosp1: Oosp1<tm1Osb>/Oosp1<tm1Osb> PMID:32231122
- Klf11: Klf11<tm1Czs>/Klf11<tm1Czs> PMID:15607700
- Kmt5c: Kmt5c<tm1.1Jnw>/Kmt5c<tm1.1Jnw> PMID:18676810
- Erf: Erf<tm2Gmav>/Erf<tm2Gmav> PMID:23354439
- Prf1: Prf1<tm1Geno>/Prf1<tm1Geno> PMID:19084435
- Nagk (N-acetylglucosamine kinase): Nagk<Gt(OST125530)Lex>/Nagk<Gt(OST125530)Lex>
- Ptger4: Ptger4<tm1.1Matb>/Ptger4<tm1.1Matb> PMID:15354288
- C3: C3<tm1Pkna>/C3<tm1Pkna> PMID:9467654
- Atoh7: Atoh7<tm1.1Xmu>/Atoh7<tm1.1Xmu> PMID:19459208
- Csf1r: Csf1r<tm1Jwp>/Csf1r<tm1Jwp> PMID:16823860
- Foxc2: Foxc2<tm1.1Tsku>/Foxc2<tm1.1Tsku> PMID:22522965
- Cd79a: Cd79a<tm1(cre)Reth>/Cd79a<+> PMID:16940357; Cd79a<tm1(BAP31N-EGFP)Pld>/Cd79a<tm1(BAP31N-EGFP)Pld> PMID:11857807
- Aplp2: Aplp2<tm1Dbo>/Aplp2<tm1Dbo> PMID:9461064; Aplp2<tm1.1Umu>/Aplp2<tm1.1Umu> PMID:20140888
- Tomm34: Tomm34<tm1Kate>/Tomm34<tm1Kate> PMID:12801914
- Pcyox1: Pcyox1<tm1Sgy>/Pcyox1<tm1Sgy> PMID:12151402
- Arx: Arx<tm1Gldn>/Y PMID:18799476; Arx<tm1Gldn>/Arx<tm1Gldn> PMID:18799476
- Afg3l1: Afg3l1<tm1.1Arte>/Afg3l1<tm1.1Arte> PMID:27911893
- Hspa5: Hspa5<tm1Alee>/Hspa5<tm1Alee> PMID:16847323
- Prss27: Prss27<Gt(OST34330)Lex>/Prss27<Gt(OST34330)Lex> PMID:23447538
- Sirt3: Sirt3<tm1.1Fwa>/Sirt3<tm1.1Fwa> PMID:17923681
- Wdfy3: Wdfy3<disc>/Wdfy3<+> PMID:25198012; Wdfy3<tm1c(KOMP)Mbp>/Wdfy3<tm1c(KOMP)Mbp> PMID:25198012
- Mesp2: Mesp2<tm18Ysa>/Mesp2<tm18Ysa> PMID:18849530
- Nit1 (nitrilase 1): Nit1<tm1.1Hbn>/Nit1<tm1.1Hbn> PMID:16864578
- H3f3b: H3f3b<tm1.1Mnn>/H3f3b<tm1.1Mnn> PMID:23315948; H3f3b<tm1Psk>/H3f3b<tm1Psk> PMID:23570311
- Tgfb3: Tgfb3<tm1Moaz>/Tgfb3<tm1Moaz> PMID:22223248
- Pkp3: Pkp3<tm1Fvr>/Pkp3<tm1Fvr> PMID:18079750
- Fam217a: Fam217a<em2Osb>/Fam217a<em2Osb> PMID:27357688; Fam217a<em1Osb>/Fam217a<em1Osb> PMID:27357688
- Mau2: Mau2<tm1.1Hpt>/Mau2<tm1.1Hpt> PMID:24700590; Mau2<tm1.2Hpt>/Mau2<+> PMID:24700590
- Kcnmb4: Kcnmb4<tm1Lex>/Kcnmb4<tm1Lex>
- Gp5: Gp5<tm1Cgh>/Gp5<tm1Cgh> PMID:10590056
- Rbm47: Rbm47<Gt(D027B04)Wrst>/Rbm47<+> PMID:24916387
- Lix1: Lix1<Gt(OST262711)Lex>/Lix1<Gt(OST262711)Lex> PMID:21846745
- Slc17a7 (solute carrier family 17 (sodium-dependent inorganic phosphate cotransporter), member 7): Slc17a7<tm1.1(cre)Hze>/Slc17a7<+>
- Becn1: Becn1<tm2.1Blev>/Becn1<tm2.1Blev> PMID:28806762
- Sv2b: Sv2b<tm1Sud>/Sv2b<tm1Sud> PMID:10624962
- Stpg4: Stpg4<em1Osb>/Stpg4<em1Osb> PMID:27357688
- Lmna: Lmna<tm1Gbon>/Lmna<+> PMID:15548545; Lmna<tm2Lgf>/Lmna<tm2Lgf> PMID:16511604; Lmna<tm1Stw>/Lmna<tm2Lgf> PMID:16511604; 3 more
- Apobec1: Apobec1<tm1Ddsn>/Apobec1<tm1Ddsn> PMID:8626621
- Vps35: Vps35<tm1.2Mjff>/Vps35<+>
- Dkk4: Dkk4<tm2.1Vlcg>/Dkk4<tm2.1Vlcg> PMID:23918385
- Zscan21: Zscan21<tm1Htz>/Zscan21<tm1Htz> PMID:10431235
- Lims2: Lims2<tm1.1Ref>/Lims2<tm1.1Ref> PMID:16317048; Lims2<tm1Ref>/Lims2<tm1Ref> PMID:16317048
- Nr2f1: Nr2f1<tm2.1Mist>/Nr2f1<tm2.1Mist> PMID:17828260
- Ptprz1: Ptprz1<tm1Mno>/Ptprz1<tm1Mno> PMID:9655611
- Syde1: Syde1<tm1c(EUCOMM)Hmgu>/Syde1<tm1c(EUCOMM)Hmgu>
- Pcdh12: Pcdh12<tm1Hub>/Pcdh12<tm1Hub> PMID:15541725
- Slc17a6: Slc17a6<tm1Kldr>/Slc17a6<tm1Kldr> PMID:17122055
- Trip12: Trip12<tm1Wgu>/Trip12<tm1Wgu> PMID:23747016
- Ret (ret proto-oncogene): Ret<tm3(RET)Jmi>/Ret<+> PMID:15469971; Ret<tm1(RET)Vpa>/Ret<tm1(RET)Vpa> PMID:11562352; Ret<tm4(RET)Vpa>/Ret<tm4(RET)Vpa> PMID:16227613; 7 more
- Mdm2: Mdm2<tm2.1Glo>/Mdm2<tm2.1Glo> PMID:11857803; Mdm2<tm1Glo>/Mdm2<tm2.1Glo> PMID:11857803; Mdm2<tm1Glo>/Mdm2<tm2Glo> PMID:11857803; 3 more
- Kcns2: Kcns2<tm1Lex>/Kcns2<tm1Lex>
- Mbd3l2: Mbd3l2<tm1Gpp>/Mbd3l2<tm1Gpp> PMID:18942147
- Bclaf3: Bclaf3<Gt(P078F05)Wrst>/Y; Bclaf3<Gt(W069B04)Wrst>/Y
- Cripto: Cripto<tm2.2Mms>/Cripto<tm2.2Mms> PMID:16291788
- Fap: Fap<tm2Schn>/Fap<tm2Schn> PMID:11330865; Fap<tm1Schn>/Fap<tm1Schn> PMID:10629066
- Polg2: Polg2<tm1Wcc>/Polg2<tm1Wcc> PMID:23197651
- Kif5a: Kif5a<tm1.1Noh>/Kif5a<tm1.2Noh> PMID:23217743
- Tbx2: Tbx2<tm1.1(cre)Vmc>/Tbx2<+> PMID:19769959; Tbx2<tm2.1Vmc>/Tbx2<tm2.1Vmc> PMID:20095052
- Smad9: Smad9<tm1.1Mwst>/Smad9<tm1.1Mwst> PMID:15899870; Smad9<tm1Rob>/Smad9<tm1Rob> PMID:16765933; Smad9<tm2.1Rob>/Smad9<tm2.1Rob> PMID:16765933; 1 more
- Brpf1: Brpf1<tm1a(EUCOMM)Wtsi>/Brpf1<+> PMID:24646517
- Nrn1l: Nrn1l<Gt(OST22693)Lex>/Nrn1l<Gt(OST22693)Lex>
- Fzd3: Fzd3<tm2.1Nat>/Fzd3<tm2.1Nat>
- Casc3: Casc3<Gt(RRU345)Byg>/Casc3<+> PMID:27780844; Casc3<tm1(KOMP)Vlcg>/Casc3<+> PMID:27780844
- E2f8: E2f8<tm1.1Gle>/E2f8<tm1.1Gle> PMID:18194653
- Efcab3: Efcab3<tm1.1Osb>/Efcab3<tm1.1Osb> PMID:27357688
- Creb3l3: Creb3l3<tm1Sad>/Creb3l3<+> PMID:18704925
- Sp2: Sp2<tm1.1Sus>/Sp2<tm1.1Sus> PMID:20221402
- Ogfrl1 (opioid growth factor receptor-like 1): Ogfrl1<tm1.2Itl>/Ogfrl1<tm1.2Itl> PMID:38699440; Ogfrl1<em1Uek>/Ogfrl1<em1Uek> PMID:38699440
- Hand1: Hand1<tm1Eno>/Hand1<+> PMID:9500550; Hand1<tm1Jcc>/Hand1<+> PMID:9500551; Hand1<tm2Eno>/Hand1<tm2Eno> PMID:15576406; 2 more
- Slc20a1: Slc20a1<tm1.1Cmg>/Slc20a1<tm1.1Cmg> PMID:19882669; Slc20a1<tm1.1Lbek>/Slc20a1<tm1.1Lbek> PMID:20161774
- Eda2r: Eda2r<tm1Vmd>/Y PMID:14749376
- Serpina1a: Serpina1a<tm1Amgh>/Serpina1a<+> PMID:21574874

Phenotype: no abnormal phenotype detected
normal viability, fertility, appearance and behavior; reported phenotype is indistinguishable from controls
Identifier: MP:0002169
Synonyms: no phenotype: no defect detected; wild type; wild-type
Parent terms: is a normal phenotype
